GO term: growth factor activity
Species: Macaca mulatta
Database: Gene Ontology annotations
Description: The function that stimulates a cell to grow or proliferate. Most growth factors have other actions besides the induction of cell growth or proliferation.
Identifier: GO:0008083
Parent terms: is a receptor ligand activity
Aspect: molecular function
Evidence codes: IBA biological aspect of ancestor; IEA electronic annotation; ISS sequence or structural similarity

Genes annotated directly (3):
- IL12A (interleukin 12A): enables, IEA | contributes to, IEA
- IL12B (interleukin 12B): contributes to, IEA
- TGFA (transforming growth factor alpha): enables, IEA; IBA; ISS

Genes annotated directly: enables, IEA (60):
- MSTN (myostatin)
- IL5 (interleukin 5)
- CSF2 (colony stimulating factor 2)
- GDF3 (growth differentiation factor 3)
- BMP15 (bone morphogenetic protein 15)
- INHBC (inhibin subunit beta C)
- PDGFB (platelet derived growth factor subunit B)
- AGT (angiotensinogen)
- JAG2 (jagged canonical Notch ligand 2)
- GDF10 (growth differentiation factor 10)
- PDGFD (platelet derived growth factor D)
- XPO7 (exportin 7)
- CRIPTO (cripto, EGF-CFC family member)
- GDF1 (growth differentiation factor 1)
- PDGFC (platelet derived growth factor C)
- GDF7 (growth differentiation factor 7)
- BMP4 (bone morphogenetic protein 4)
- GDF6 (growth differentiation factor 6)
- FGF12 (fibroblast growth factor 12)
- BMP10 (bone morphogenetic protein 10)
- LACRT (lacritin)
- OSM (oncostatin M)
- BMP2 (bone morphogenetic protein 2)
- LOC718677 (bone morphogenetic protein 8B)
- AMH (anti-Mullerian hormone)
- BMP6 (bone morphogenetic protein 6)
- BMP5 (bone morphogenetic protein 5)
- BMP3 (bone morphogenetic protein 3)
- FGF14 (fibroblast growth factor 14)
- LOC697008 (pyrroline-5-carboxylate reductase 2 pseudogene)
- GDF2 (growth differentiation factor 2)
- BMP7 (bone morphogenetic protein 7)
- GDF5 (growth differentiation factor 5)
- IL9 (interleukin 9)
- INHBA (inhibin subunit beta A)
- IL7 (interleukin 7)
- ANGPTL3 (angiopoietin like 3)
- TGFB2 (transforming growth factor beta 2)
- IL2 (interleukin 2)
- INHA (inhibin subunit alpha)
- GDF9 (growth differentiation factor 9)
- RABEP2 (rabaptin, RAB GTPase binding effector protein 2)
- IGF1 (insulin like growth factor 1)
- CSF1 (colony stimulating factor 1)
- RABEP1 (rabaptin, RAB GTPase binding effector protein 1)
- AMELX (amelogenin X-linked)
- BMP8B (bone morphogenetic protein 8b)
- LOC699676
- INHBB (inhibin subunit beta B)
- GDF11 (growth differentiation factor 11)
- NODAL (nodal growth differentiation factor)
- IL3 (interleukin 3)
- FGF13 (fibroblast growth factor 13)
- TGFB3 (transforming growth factor beta 3)
- GDF15 (growth differentiation factor 15)
- IL6 (interleukin 6)
- IL4 (interleukin 4)
- FGF11 (fibroblast growth factor 11)
- TGFB1 (transforming growth factor beta 1)
- PDGFA (platelet derived growth factor subunit A)

Genes annotated directly: enables, IEA; IBA (10):
- EPGN (epithelial mitogen)
- FGF1 (fibroblast growth factor 1)
- FGF5 (fibroblast growth factor 5)
- HBEGF (heparin binding EGF like growth factor)
- MDK (midkine)
- NRTN (neurturin)
- NTF3 (neurotrophin 3)
- OSGIN1 (oxidative stress induced growth inhibitor 1)
- PTN (pleiotrophin)
- VEGFA (vascular endothelial growth factor A)

Genes annotated directly: enables, IBA (19):
A0A1D5QE29, AMBN, AREG, BDNF, BTC, CSF3, CSH2, CSH3, CSH4, EREG, F7EAF4, GH1, GHV, LOC716890, LOC718474, OSGIN2, REG1A, REG1B, REG3G

Genes annotated directly: enables, IBA; IEA (32):
- PGF (placental growth factor)
- MANF (mesencephalic astrocyte derived neurotrophic factor)
- FGF19 (fibroblast growth factor 19)
- FGF7 (fibroblast growth factor 7)
- FGF21 (fibroblast growth factor 21)
- FGF8 (fibroblast growth factor 8)
- FGF4 (fibroblast growth factor 4)
- A0A1D5QMG0
- PSPN (persephin)
- IGF2 (insulin like growth factor 2)
- VEGFD (vascular endothelial growth factor D)
- FGF10 (fibroblast growth factor 10)
- LOC711810 (lithostathine-1-alpha)
- FGF9 (fibroblast growth factor 9)
- FGF2 (fibroblast growth factor 2)
- FGF3 (fibroblast growth factor 3)
- GDNF (glial cell derived neurotrophic factor)
- FGF20 (fibroblast growth factor 20)
- NENF (neudesin neurotrophic factor)
- CDNF (cerebral dopamine neurotrophic factor)
- NTF4 (neurotrophin 4)
- FGF16 (fibroblast growth factor 16)
- FGF23 (fibroblast growth factor 23)
- FGF6 (fibroblast growth factor 6)
- VEGFC (vascular endothelial growth factor C)
- FGF18 (fibroblast growth factor 18)
- EGF (epidermal growth factor)
- ARTN (artemin)
- VEGFB (vascular endothelial growth factor B)
- FGF22 (fibroblast growth factor 22)
- LIF (LIF interleukin 6 family cytokine)
- CLEC11A (C-type lectin domain containing 11A)
